# Mammary Neoplasms, Human

Organism: Homo sapiens
Source: DisGeNET, curated associations
Class: Neoplastic Process

Associated genes (525):
MMP1 TP53 ZNF366 CSF1 NAT2 ABL1 ACHE ACTA2 ACVR1 ADAM10 ADAR PARP1 AFP JAG1 AHR AKT1 AKT2 ALDOA ALK NUDT2 BIRC2 BIRC5 APRT AR ARAF
AREG ARF1 ARHGDIA ATM ATP7B BAG1 BARD1 BAX BCHE CCND1 BCL2 BCL2A1 BMP2 BMP4 BMPR2 BRCA1 BRCA2 C1QBP CASP7 CASP8 CAT CAV1 CCNE1 CCNH CD40
CD74 CDA CDH1 CDH2 CDH5 CDKN1B CDKN2A CENPF CFL1 CHEK1 CLIC1 CNR2 COL7A1 COMT CLDN4 CPT1A CRHR1 CSF1R CSF2 CSF3 CST6 CTNNB1 CYP1A1 CYP1B1 CYP2D6
CYP3A4 CYP17A1 CYP19A1 CYP24A1 DDIT3 DES DHFR NQO1 DIO3 DNMT1 DNMT3A DNMT3B DPYD DSC3 E2F1 LPAR1 EDNRB EEF1B2 EEF2 EFNA1 EGF EGFR ELK3 ENO1 EP300
EPHB4 EPOR NR2F6 ERBB2 ERBB3 FBL ESR1 ESR2 ESRRA ETS2 ETV4 MECOM EZH2 F3 FABP7 FASN EFEMP1 FGF3 FGF4 FGF10 FGFR1 FGFR2 FHL2 FOXM1 FLNA
FLT1 FN1 FOS MTOR GDF10 GJA1 GNAI2 GPI GPER1 GPX1 GPX2 GPX4 GRB7 GRIK2 CXCL2 CXCL3 GSTP1 GUCY1A2 GZMB H1-2 H2AX HADHB NRG1 HHEX HIC1
HIF1A HMMR HMOX1 FOXA1 HNRNPK HNRNPL HOXB9 HOXD11 HP HRAS HRG HES1 HSPA1B HSP90AA1 IBSP IFNB1 IFNG IGBP1 IGF1 IGF1R IGFBP5 IGFBP7 IL1B IL6 CXCL8
IL10 IDO1 EIF6 JAG2 JUN KCNH1 KDR KIT KRAS KRT5 KRT8 KRT14 KRT18 STMN1 LDHB LEP LEPR LLGL2 LLGL1 LOXL2 LSP1 MAL MAN2C1 MDM2 MDM4
MEIS1 MAP3K1 MFGE8 MIF CXCL9 MKI67 MME MMP2 MMP3 MMP9 MMP14 ABCC1 MST1 MT3 MTHFR MTR MYH9 PPP1R12B NDUFS3 NFKBIA NMBR NQO2 NOS2 NOS3 NOTCH1
NOTCH2 NOTCH3 NOTCH4 NRCAM YBX1 ROR1 SLC67A1 PAEP SERPINB2 PAK1 PDE2A PDGFA PDPK1 PDZK1 PGR ABCB1 PHB1 SERPINB5 PIK3CA PIM1 PIN1 PLA2G4A MAP2K7 KLK10 PTEN
PTGS1 PTGS2 PTHLH PTPRD NECTIN2 RAD51 RAD51C RAD51B RAF1 RARA RARB RB1 RBM3 RECQL RELA RGS2 RPL23A RPL31 RPLP2 RPS4X RPS6 RPS6KB2 RPS7 RPS8 RRAD
RXRB CCL20 CXCL12 SFRP1 SFRP2 SFRP5 SHMT1 SIM1 SLC2A1 SLC2A2 SLC2A5 SLC5A5 SNAI2 SNAI1 SNCG SOD2 SPP1 SRC SREBF2 STAT3 STAT5A AURKA SULT1A1 TBX3 ZEB1
TERT TFAP2A NR2F1 TFRC TGM2 THBS1 ICAM5 TLE3 TNF TOP2A TP53BP1 TP53BP2 TP73 TXN TYMS UPK1B UMPS VDR VEGFB VEGFC VIM NSD2 WNT10B WT1 XRCC2
XRCC3 DAP3 CXCR4 DEK TFPI2 CUL5 KMT2D NCOA3 NRIP1 BAP1 H2BC4 BCAR3 RAD54L PPM1D ELP1 STC2 NCOA1 TNFSF10 PER3 SYNJ2 EIF2S2 ARTN PRC1 CLDN1 SLC16A3
SLC28A1 EXO1 REPS2 ABCG2 THEMIS2 ADAMTS1 H6PD APOBEC3B AKAP12 NCOR1 TCL1B ZNF432 STARD8 MRPL19 RB1CC1 ZEB2 ZC3H11A LRRC37A MED12 TANK HNRNPR APC2 TNIP1 TUBB3 NDRG1
YAP1 GPNMB FST HOXB13 NCOA2 UBD LAMTOR5 AGR2 SLCO1B1 LBX1 HPSE IL24 B4GAT1 UBE2C DEPP1 BTN3A2 NISCH CHEK2 ZNF365 DKK1 CCT5 KLHDC10 EPB41L3 JMJD6 VPS39
SYNE1 COTL1 SIRT1 HEY1 HEY2 CADM1 SLC39A6 SETBP1 RIBC2 PHGDH HEYL PABPC1 CLUL1 RNF115 TOX3 DLL1 MRPS28 MRPL13 SETD2 ITSN2 FOXP3 MRPS7 ANGPTL4 LEF1 EVL
MRPS23 WWOX DLL4 RMND1 ELP3 FBXW7 TRERF1 PCDHGB6 CMC2 MRPS22 EMSY GALNT16 ARRDC3 ZSWIM5 LGR6 TRMT11 RIC8A FKBPL MRPL9 FTO DYNC2H1 PALB2 MED28 ADAM33 LIMD2
SLC2A10 ATG10 BRIP1 L3MBTL3 TMEM25 RSPO3 H2BC12 CTU1 MACIR RCCD1 ALKBH8 MTDH ATP6AP1L LDHAL6B FOXQ1 LRRC3B KLHDC7A FLACC1 METTL6 SPATA18 PPARGC1B UBLCP1 CD109 RALYL TAFA4
FGD5 NOP9 DTX3 NUDT17 APOBEC3A NSUN6 RNF182 STXBP4 SNX32 H19 ANKRD34A ZNF404 SLC10A6 CTU2 MALAT1 LINC00671 PLEKHD1 BCAR4 HAPLN4 MIR101-2 MIR10A MIR10B MIR126 MIR127 MIR132
MIR141 MIR145 MIR146A MIR152 MIR200B MIR200C MIR205 MIR206 MIR214 MIR221 MIR222 MIR24-2 MIR29A MIR301A MIR342 MIR345 LRRC37A2 MIR31HG MIR429 MIR489 KANSL1-AS1 MNX1-AS1 NORAD ZNF667-AS1 OCLN

UMLS: C1257931
